Organism: Homo sapiens
Source: Harmonizome dataset HPO Gene-Disease Associations
Set type: phenotype
Association: gene-phenotype associations by mapping disease genes to disease phenotypes
Measurement: association by data aggregation

Genes (18):
- CDC6 (cell division cycle 6)
- ASXL1 (ASXL transcriptional regulator 1)
- ERCC2 (ERCC excision repair 2, TFIIH core complex helicase subunit)
- GLI3 (GLI family zinc finger 3)
- ABCC8 (ATP binding cassette subfamily C member 8)
- ACTG1 (actin gamma 1)
- KCNJ11 (potassium inwardly rectifying channel subfamily J member 11)
- INS (insulin)
- ERCC6 (ERCC excision repair 6, chromatin remodeling factor)
- GCK (glucokinase)
- FOXG1 (forkhead box G1)
- ERCC5 (ERCC excision repair 5, endonuclease)
- SC5D (sterol-C5-desaturase)
- ACTB (actin beta)
- ADSL (adenylosuccinate lyase)
- KANSL1 (KAT8 regulatory NSL complex subunit 1)
- SETBP1 (SET binding protein 1)
- ERCC1 (ERCC excision repair 1, endonuclease non-catalytic subunit)

Gene set: abnormality of the metopic suture
The frontal suture divides the two halves of the frontal bone of the skull in infants and children and generally undergoes fusion by the age of six. A persistent frontal suture is referred to as a metopic suture. (Human Phenotype Ontology, HP_0005556)
Link: http://compbio.charite.de/hpoweb/showterm?id=HP:0005556
